Gene list: U937
Species: Homo sapiens
Database: Harmonizome dataset CCLE Cell Line Gene Mutation Profiles
Set type: cell line
Association: gene-cell line associations by mutation of gene in cell line
Measurement: gene mutation by hybrid capture sequencing

Genes (91):
CYP1B1 VEGFC MAML3 PAX3 GRIN2B REM1 MAPKBP1 HUNK RPS6KA5 PRKDC NR1H2 AKAP12 PDE4DIP COQ8A GUCY2C PPM1E CCNT1 NEK3 NCAM1 ADAM17 ABCA3 MAP3K1 DOCK3 PGGT1B PI4KA
AKAP9 WT1 DACH1 RAB15 RAG1 ADAM28 TTN PKHD1 CDK11B NPAT FN1 AMER1 MAPKAPK3 PCNA CSF1R ACACA SPP1 CHD1 ADGRG4 PIK3C2G PGR MAP4K1 STAT5A CNBP MAF
FGFR3 CXCL12 CACNB2 EPHA5 FKBP1A MAP2K1 JAK3 ITPR2 PTEN HNF1A CARD10 TOE1 TRIM33 PRKCA PTPN11 BTG1 FLI1 HIF1A TENM1 INHBA GSDME CYFIP1 MCM3AP-AS1 NOTCH4 ETV1
GRIA3 TP53 ALPK2 STARD3 UNC13C PDGFRA RUNX2 ITGB1 TNRC6B MAP2K5 MED13L MAP3K14 CEP43 MKRN3 TRPS1 KLK7
